# Hypermetropia

Organism: Homo sapiens
Source: Human Phenotype Ontology gene annotations

An abnormality of refraction characterized by the ability to see objects in the distance clearly, while objects nearby appear blurry.

Genes with this phenotype in their diseases (263):
- SLC39A8: SLC39A8-CDG (ORPHA:468699, occasional)
- KDM5C: intellectual developmental disorder, X-linked, syndromic, Claes-Jensen type (OMIM:300534, 3/20)
- FDXR: multiple mitochondrial dysfunctions syndrome 9B (OMIM:620887, 2/2)
- CRX: Leber congenital amaurosis (ORPHA:65, frequent)
- CHAMP1: neurodevelopmental disorder with hypotonia, impaired language, and dysmorphic features (OMIM:616579, 4/4)
- MAN1B1: MAN1B1-CDG (ORPHA:397941, occasional)
- SNORD115-1: Prader-Willi syndrome (OMIM:176270)
- TAOK1: developmental delay with or without intellectual impairment or behavioral abnormalities (OMIM:619575, 1/8)
- KRT5: Autosomal dominant generalized epidermolysis bullosa simplex, severe form (ORPHA:79396, occasional)
- CTCF: CTCF-related neurodevelopmental disorder (OMIM:615502, 3/4); CTCF-related neurodevelopmental disorder (ORPHA:363611, frequent)
- GJA5: chromosome 1q21.1 deletion syndrome (OMIM:612474, 2/21)
- MAU2: Cornelia de Lange syndrome 7 (OMIM:621570, 4/16)
- USP45: Leber congenital amaurosis (ORPHA:65, frequent)
- PQBP1: Renpenning syndrome (OMIM:309500)
- CNGA3: Achromatopsia (ORPHA:49382, frequent)
- LTBP2: microspherophakia and/or megalocornea, with ectopia lentis and with or without secondary glaucoma (OMIM:251750, occasional)
- TUBB4B: Leber congenital amaurosis (ORPHA:65, frequent)
- GUCY2D (guanylate cyclase 2D, retinal): Leber congenital amaurosis (ORPHA:65, frequent)
- SNRPN: Prader-Willi syndrome due to translocation (ORPHA:177907, occasional)
- CREBBP: Menke-Hennekam syndrome 1 (OMIM:618332, 8/24); Menke-Hennekam syndrome (ORPHA:592574, frequent); Rubinstein-Taybi syndrome due to CREBBP mutations (ORPHA:353277, occasional)
- EPRS1: leukodystrophy, hypomyelinating, 15 (OMIM:617951, 1/4)
- FBN1: Geleophysic dysplasia (ORPHA:2623, occasional)
- RAB11B: neurodevelopmental disorder with ataxic gait, absent speech, and decreased cortical white matter (OMIM:617807, 2/5)
- RAI1: Potocki-Lupski syndrome (OMIM:610883)
- FBXO11: intellectual developmental disorder with dysmorphic facies and behavioral abnormalities (OMIM:618089, 2/20)
- CTNNB1: Intellectual disability-eye abnormalities-microcephaly-peripheral spasticity syndrome (ORPHA:404473, occasional); severe intellectual disability-progressive spastic diplegia syndrome (OMIM:615075, 1/4)
- LAMA1 (laminin subunit alpha 1): Ataxia-intellectual disability-oculomotor apraxia-cerebellar cysts syndrome (ORPHA:370022, occasional)
- RAD50: Nijmegen breakage syndrome-like disorder (OMIM:613078, 1/1)
- IQCB1: Leber congenital amaurosis (ORPHA:65, frequent)
- KCNJ13: Leber congenital amaurosis (ORPHA:65, frequent)
- UQCC3: mitochondrial complex III deficiency nuclear type 9 (OMIM:616111, 1/1)
- WAC: Facial dysmorphism-developmental delay-behavioral abnormalities syndrome due to 10p11.21p12.31 microdeletion (ORPHA:284169, occasional)
- ATF6: Achromatopsia (ORPHA:49382, frequent)
- ATXN7L3: Harel-Tora neurodevelopmental syndrome (OMIM:621377, 1/6)
- TULP1: Leber congenital amaurosis (ORPHA:65, frequent); Leber congenital amaurosis 15 (OMIM:613843, 1/7)
- HNRNPK: Neurodevelopmental disorder-craniofacial dysmorphism-cardiac defect-skeletal anomalies syndrome due to a point mutation (ORPHA:453504, occasional); Au-Kline syndrome (OMIM:616580, 1/2); Neurodevelopmental disorder-craniofacial dysmorphism-cardiac defect-skeletal anomalies syndrome due to 9q21.3 microdeletion (ORPHA:352665, occasional)
- KIF11 (kinesin family member 11): microcephaly with or without chorioretinopathy, lymphedema, or impaired intellectual development (OMIM:152950, 3/27)
- PPP2R5C: Houge-Janssens syndrome 4 (OMIM:621185, 1/26)
- SNHG14: Prader-Willi syndrome (OMIM:176270)
- MAP2K2: cardiofaciocutaneous syndrome 1 (OMIM:115150, 1/1)
- CNGB3: Achromatopsia (ORPHA:49382, frequent)
- SYNE1: arthrogryposis multiplex congenita 3, myogenic type (OMIM:618484, 1/1)
- ALMS1: Leber congenital amaurosis (ORPHA:65, frequent)
- WSB2: Luo-Agrawal neurodevelopmental syndrome (OMIM:621552, 2/5)
- PIEZO2: arthrogryposis- oculomotor limitation-electroretinal anomalies syndrome (OMIM:108145, 3/3)
- NFIX (nuclear factor I X): 19p13.3 microduplication syndrome (ORPHA:447980, occasional); Malan overgrowth syndrome (OMIM:614753, 2/5)
- NEK1: short-rib thoracic dysplasia 6 with or without polydactyly (OMIM:263520)
- PGAP2: Hyperphosphatasia-intellectual disability syndrome (ORPHA:247262, occasional)
- YY1: Gabriele-de Vries syndrome (ORPHA:506358, occasional)
- PCNT: microcephalic osteodysplastic primordial dwarfism type II (OMIM:210720)
- FAM177A1: neurodevelopmental disorder with white matter abnormalities and gait disturbance (OMIM:621152, 1/6)
- GJA8: chromosome 1q21.1 deletion syndrome (OMIM:612474, 2/21)
- SLC25A24: Fontaine progeroid syndrome (OMIM:612289)
- ASXL3 (ASXL transcriptional regulator 3): Bainbridge-Ropers syndrome (OMIM:615485, 2/7)
- ATP6V1A: developmental and epileptic encephalopathy 93 (OMIM:618012)
- ZFX: intellectual developmental disorder, X-linked, syndromic 37 (OMIM:301118, 1/18)
- ROBO1 (roundabout guidance receptor 1): neurooculorenal syndrome (OMIM:620305, 1/5); pituitary hormone deficiency, combined or isolated, 8 (OMIM:620303, 2/5)
- HYAL2: Muggenthaler-Chowdhury-Chioza syndrome (OMIM:621063, 2/3)
- MAN2B1: Alpha-mannosidosis, infantile form (ORPHA:309282, frequent)
- ZMYM2: neurodevelopmental-craniofacial syndrome with variable renal and cardiac abnormalities (OMIM:619522, 1/19)
- PIGY: Hyperphosphatasia-intellectual disability syndrome (ORPHA:247262, occasional)
- HRAS: Costello syndrome (ORPHA:3071, occasional)
- PGAP3: Hyperphosphatasia-intellectual disability syndrome (ORPHA:247262, occasional)
- KAT5: neurodevelopmental disorder with dysmorphic facies, sleep disturbance, and brain abnormalities (OMIM:619103, 1/3)
- HERC2: Prader-Willi syndrome (OMIM:176270)
- PDE6H: Achromatopsia (ORPHA:49382, frequent)
- IARS2: cataract-growth hormone deficiency-sensory neuropathy-sensorineural hearing loss-skeletal dysplasia syndrome (OMIM:616007, 1/1)
- NRL: enhanced S-cone syndrome 2 (OMIM:621371, 3/3)
- GATAD2B: severe intellectual disability-poor language-strabismus-grimacing face-long fingers syndrome (OMIM:615074)
- NBAS: short stature-optic atrophy-Pelger-Huët anomaly syndrome (OMIM:614800, 3/34)
- POMT2: muscular dystrophy-dystroglycanopathy (congenital with brain and eye anomalies), type A2 (OMIM:613150)
- LCA5: Leber congenital amaurosis 5 (OMIM:604537); Leber congenital amaurosis (ORPHA:65, frequent)
- SPOUT1: neurodevelopmental disorder with poor growth, seizures, and brain abnormalities (OMIM:621154, 1/6)
- OPN1LW: Blue cone monochromatism (ORPHA:16, occasional)
- ZC4H2: Wieacker-Wolff syndrome, female-restricted (OMIM:301041)
- SMAD4: Myhre syndrome (OMIM:139210)
- COL3A1: polymicrogyria with or without vascular-type Ehlers-Danlos syndrome (OMIM:618343)
- PIGT: multiple congenital anomalies-hypotonia-seizures syndrome 3 (OMIM:615398, 4/4); Intellectual disability-seizures-hypophosphatasia-ophthalmic-skeletal anomalies syndrome (ORPHA:369837, frequent)
- MAG: hereditary spastic paraplegia 75 (OMIM:616680, 3/3); Autosomal recessive spastic paraplegia type 75 (ORPHA:459056, frequent)
- HIVEP2: intellectual developmental disorder, autosomal dominant 43 (OMIM:616977, 1/3)
- BLOC1S3: Hermansky-Pudlak syndrome 8 (OMIM:614077, 2/6)
- DNAJC21: bone marrow failure syndrome 3 (OMIM:617052)
- PCYT1A: Leber congenital amaurosis (ORPHA:65, frequent)
- AHDC1: AHDC1-related intellectual disability - obstructive sleep apnea - mild dysmorphism syndrome (OMIM:615829, 13/21)
- RDH12: Leber congenital amaurosis (ORPHA:65, frequent)
- UBAP2L: neurodevelopmental disorder with impaired language, behavioral abnormalities, and dysmorphic facies (OMIM:620494, 2/2)
- PWRN1: Prader-Willi syndrome (OMIM:176270)
- RRAS2: noonan syndrome 12 (OMIM:618624, 1/9)
- ATP6AP1: immunodeficiency 47 (OMIM:300972, 3/11)
- EHMT1: Kleefstra syndrome 1 (OMIM:610253, 41/41); Kleefstra syndrome due to a point mutation (ORPHA:261652, very rare)
- DPF2: Coffin-Siris syndrome 7 (OMIM:618027, 1/8)
- LRAT: Leber congenital amaurosis (ORPHA:65, frequent)
- PIGU: glycosylphosphatidylinositol biosynthesis defect 21 (OMIM:618590, 2/5)
- ADGRL1: developmental delay, behavioral abnormalities, and neuropsychiatric disorders (OMIM:620065, 1/10)
- PBX1: Renal hypoplasia, bilateral (ORPHA:97362, occasional)
- KMT2C: Kleefstra syndrome due to a point mutation (ORPHA:261652, very rare)
- IQSEC2: intellectual developmental disorder, X-linked 1 (OMIM:309530)
- MKRN3-AS1: Prader-Willi syndrome (OMIM:176270)
- TMEM98 (transmembrane protein 98): nanophthalmos 4 (OMIM:615972, 9/9)
- ITPR1: spinocerebellar ataxia type 29 (OMIM:117360, 2/2)
- SON (SON DNA and RNA binding protein): ZTTK syndrome (OMIM:617140, 6/20); ZTTK syndrome (ORPHA:500150, frequent)
- FGD1: Aarskog-Scott syndrome, X-linked (OMIM:305400)
- RPL10: intellectual developmental disorder, X-linked, syndromic 35 (OMIM:300998, 1/2)
- MED16: Guillouet-Gordon syndrome (OMIM:621220, 5/9)
- IFT52: short-rib thoracic dysplasia 16 with or without polydactyly (OMIM:617102, 1/1)
- KRAS: cardiofaciocutaneous syndrome 1 (OMIM:115150, 1/1)
- KAT8: Li-Ghorbani-Weisz-Hubshman syndrome (OMIM:618974, 3/9)
- KERA: cornea plana 2 (OMIM:217300)
- CNOT3: intellectual developmental disorder with speech delay, autism, and dysmorphic facies (OMIM:618672, 1/16)
- COL11A2: Autosomal recessive otospondylomegaepiphyseal dysplasia (ORPHA:1427, very rare)
- SLC6A8: creatine transporter deficiency (OMIM:300352)
- ASH1L: intellectual developmental disorder, autosomal dominant 52 (OMIM:617796, 1/5)
- FBXO22: Tayoun-Maawali syndrome (OMIM:621184, 3/13)
- OPN1MW: Blue cone monochromatism (ORPHA:16, occasional)
- KIDINS220: Spastic paraplegia-intellectual disability-nystagmus-obesity syndrome (ORPHA:521390, frequent); spastic paraplegia, intellectual disability, nystagmus, and obesity (OMIM:617296, 3/3)
- TASP1: Suleiman-El-Hattab syndrome (OMIM:618950, 1/4)
- CENPT: short stature and microcephaly with genital anomalies (OMIM:618702, 2/2)
- NMNAT1: Leber congenital amaurosis (ORPHA:65, frequent); Leber congenital amaurosis 9 (OMIM:608553, 6/7)
- CAMSAP1: cortical dysplasia, complex, with other brain malformations 12 (OMIM:620316, 1/7)
- WDR26: Intellectual disability-seizures-abnormal gait-facial dysmorphism syndrome (ORPHA:513456, occasional); Skraban-Deardorff syndrome (OMIM:617616, 5/13)
- B4GALT7 (beta-1,4-galactosyltransferase 7): Ehlers-Danlos syndrome, spondylodysplastic type, 1 (OMIM:130070, 12/29)
- SRRM2: intellectual developmental disorder, autosomal dominant 72 (OMIM:620439, 3/22)
- ADNP: Helsmoortel-Van der Aa syndrome (ORPHA:404448, occasional); ADNP-related multiple congenital anomalies - intellectual disability - autism spectrum disorder (OMIM:615873, 2/10)
- MADD: deeah syndrome (OMIM:619004, 1/14)
- NAV3: neurodevelopmental disorder with poor or absent speech, dysmorphic facies, and behavioral abnormalities (OMIM:621182, 1/10)
- MYT1L: MYT1L-related developmental delay-intellectual disability-obesity syndrome (ORPHA:647799, occasional)
- ERMARD: 6q terminal deletion syndrome (ORPHA:75857, frequent)
- EP300 (EP300 lysine acetyltransferase): Rubinstein-Taybi syndrome due to EP300 haploinsufficiency (ORPHA:353284, occasional)
- TRPV4: autosomal dominant brachyolmia (OMIM:113500)
- CLCN3: neurodevelopmental disorder with hypotonia and brain abnormalities (OMIM:619512, 1/9)
- FOXL2: blepharophimosis, ptosis, and epicanthus inversus syndrome (OMIM:110100)
- UFC1: neurodevelopmental disorder with spasticity and poor growth (OMIM:618076, 1/8)
- PIGG: Early-onset epilepsy-intellectual disability-brain anomalies syndrome (ORPHA:488635, occasional)
- CEP290: Leber congenital amaurosis (ORPHA:65, frequent)
- GDF6: Leber congenital amaurosis (ORPHA:65, frequent)
- DDX6: intellectual developmental disorder with impaired language and dysmorphic facies (OMIM:618653, 3/4)
- AIPL1: Leber congenital amaurosis (ORPHA:65, frequent)
- OTUD5 (OTU deubiquitinase 5): multiple congenital anomalies-neurodevelopmental syndrome, X-linked (OMIM:301056, 1/10)
- RPGRIP1: Leber congenital amaurosis (ORPHA:65, frequent); cone-rod dystrophy 13 (OMIM:608194, 4/4); Leber congenital amaurosis 6 (OMIM:613826, 36/39)
- TAF4: intellectual developmental disorder, autosomal dominant 73 (OMIM:620450, 2/2)
- POGZ: White-Sutton syndrome (ORPHA:468678, frequent); intellectual disability-microcephaly-strabismus-behavioral abnormalities syndrome (OMIM:616364, 21/51)
- RPE65 (retinoid isomerohydrolase RPE65): Leber congenital amaurosis (ORPHA:65, frequent)
- SATB2: SATB2-associated syndrome due to a chromosomal rearrangement (ORPHA:251028, frequent)
- KICS2: autosomal recessive intellectual developmental disorder 83 (OMIM:621100, 1/8)
- PWAR1: Prader-Willi syndrome (OMIM:176270)
- NOTCH3: autosomal recessive cerebral arteriopathy with subcortical infarcts and leukoencephalopathy 1 (OMIM:621295, 1/11)
- SATB1: KOHLSCHUTTER-TONZ SYNDROME-LIKE (OMIM:619229, 2/25)
- MAP2K1: cardiofaciocutaneous syndrome 1 (OMIM:115150, 1/1)
- PAX2: Renal hypoplasia, bilateral (ORPHA:97362, occasional)
- CACNA1G: spinocerebellar ataxia 42, early-onset, severe, with neurodevelopmental deficits (OMIM:618087, 1/4)
- PIGO: Hyperphosphatasia-intellectual disability syndrome (ORPHA:247262, occasional)
- PACS2: developmental and epileptic encephalopathy, 66 (OMIM:618067, 2/14)
- TCTN2: Joubert syndrome 24 (OMIM:616654, 1/1)
- MED12L: Nizon-Isidor syndrome (OMIM:618872, 2/7)
- CLDN11: leukodystrophy, hypomyelinating, 22 (OMIM:619328, 3/3)
- ARID2: Coffin-Siris syndrome 6 (OMIM:617808, 2/2)
- CRB1: pigmented paravenous retinochoroidal atrophy (OMIM:172870); Leber congenital amaurosis (ORPHA:65, frequent)
- FKTN: muscular dystrophy-dystroglycanopathy (congenital with brain and eye anomalies), type A, 4 (OMIM:253800)
- CRELD1: Jeffries-Lakhani neurodevelopmental syndrome (OMIM:620771, 1/1)
- FLCN: Potocki-Lupski syndrome (OMIM:610883)
- TM2D3: neurocardiorenal malformation syndrome (OMIM:621379, 2/4)
- COL4A1: brain small vessel disease 1 with or without ocular anomalies (OMIM:175780, very rare)
- GNB3: congenital stationary night blindness 1H (OMIM:617024, 2/4)
- RORA: intellectual developmental disorder with or without epilepsy or cerebellar ataxia (OMIM:618060, 2/13)
- POLR3A: Wiedemann-Rautenstrauch syndrome (ORPHA:3455, frequent)
- RD3: Leber congenital amaurosis (ORPHA:65, frequent)
- RAP1B: thrombocytopenia 11 with multiple congenital anomalies and dysmorphic facies (OMIM:620654, 1/5)
- LAS1L (LAS1 like ribosome biogenesis factor): Wilson-Turner syndrome (ORPHA:3459)
- PIK3R1: SHORT syndrome (OMIM:269880, 4/5)
- SGSM3: autosomal recessive intellectual developmental disorder 84 (OMIM:620401, 2/13)
- MARK3: visual impairment and progressive phthisis bulbi (OMIM:618283, 1/1)
- KMT2B: intellectual developmental disorder, autosomal dominant 68 (OMIM:619934, 1/9)
- NADK2: progressive encephalopathy with leukodystrophy due to DECR deficiency (OMIM:616034, 1/1)
- KRT14: Autosomal dominant generalized epidermolysis bullosa simplex, severe form (ORPHA:79396, occasional)
- MSL2 (MSL complex subunit 2): Karayol-Borroto-Haghshenas neurodevelopmental syndrome (OMIM:620985, 1/1)
- ERCC8: Cockayne syndrome type 3 (ORPHA:90324, occasional); Cockayne syndrome type 1 (OMIM:216400)
- BICRA: Coffin-Siris syndrome 12 (OMIM:619325, 3/11)
- ADAMTSL2: Geleophysic dysplasia (ORPHA:2623, occasional)
- H4C5: Tessadori-Van Haaften neurodevelopmental syndrome 3 (OMIM:619950, 1/17)
- MED13L: Developmental delay-facial dysmorphism syndrome due to MED13L deficiency (ORPHA:369891, occasional)
- RPGR: Achromatopsia (ORPHA:49382, frequent)
- HNRNPR: neurodevelopmental disorder with dysmorphic facies and skeletal and brain abnormalities (OMIM:620073, 2/4)
- PPM1D: intellectual developmental disorder with gastrointestinal difficulties and high pain threshold (OMIM:617450, 5/14)
- SRCAP: Floating-Harbor syndrome (ORPHA:2044, occasional); Floating-Harbor syndrome (OMIM:136140, 2/13); developmental delay, hypotonia, musculoskeletal defects, and behavioral abnormalities (OMIM:619595)
- TBC1D23: pontocerebellar hypoplasia, type 11 (OMIM:617695, 1/6)
- CSGALNACT1: skeletal dysplasia, mild, with joint laxity and advanced bone age (OMIM:618870, 2/2)
- PPP1R12A: genitourinary and/or brain malformation syndrome (OMIM:618820, 1/12)
- LRRC7: autosomal dominant intellectual developmental disorder 77 (OMIM:621415, 1/19)
- NPAP1: Prader-Willi syndrome (OMIM:176270)
- NR2F1: Optic atrophy-intellectual disability syndrome (ORPHA:401777, very rare)
- B3GAT3: Larsen-like syndrome, B3GAT3 type (OMIM:245600)
- PDGFRB: acroosteolysis-keloid-like lesions-premature aging syndrome (OMIM:601812, 1/4)
- BLTP1: Alkuraya-Kucinskas syndrome (OMIM:617822)
- HDAC8: Wilson-Turner syndrome (ORPHA:3459)
- MBD5: intellectual developmental disorder, autosomal dominant 1 (OMIM:156200, 1/2)
- CHST3: Larsen-like syndrome, B3GAT3 type (OMIM:245600)
- SIN3A: chromosome 15q24 deletion syndrome (OMIM:613406, 3/11)
- PLOD1: Kyphoscoliotic Ehlers-Danlos syndrome due to lysyl hydroxylase 1 deficiency (ORPHA:1900, occasional)
- CAPRIN1: neurodevelopmental disorder with language impairment, autism, and attention deficit-hyperactivity disorder (OMIM:620782, 1/12)
- TRA2B: Ramond-Elliott neurodevelopmental syndrome (OMIM:621421, 1/10)
- SPATA7: Leber congenital amaurosis (ORPHA:65, frequent)
- PDE4D: PDE4D haploinsufficiency syndrome (ORPHA:439822, occasional)
- PDE6C: Achromatopsia (ORPHA:49382, frequent)
- ERCC6: Cockayne syndrome type 3 (ORPHA:90324, occasional); Cockayne syndrome type 2 (OMIM:133540)
- PGM2L1 (phosphoglucomutase 2 like 1): neurodevelopmental disorder with hypotonia, dysmorphic facies, and skin abnormalities (OMIM:620191, 1/4)
- SNORD116-1: Prader-Willi syndrome (OMIM:176270)
- TNPO2: intellectual developmental disorder with hypotonia, impaired speech, and dysmorphic facies (OMIM:619556, 4/15)
- BRAF: cardiofaciocutaneous syndrome 1 (OMIM:115150, 1/1)
- CLP1: pontocerebellar hypoplasia type 10 (OMIM:615803, 1/2)
- EMC1: cerebellar atrophy, visual impairment, and psychomotor retardation; (OMIM:616875)
- KDM6B: neurodevelopmental disorder with coarse facies and mild distal skeletal abnormalities (OMIM:618505, 13/13)
- PRR12: neuroocular syndrome 1 (OMIM:619539, 1/5)
- CABP4: Leber congenital amaurosis (ORPHA:65, frequent)
- PRPH2: Leber congenital amaurosis (ORPHA:65, frequent)
- OTX2 (orthodenticle homeobox 2): Leber congenital amaurosis (ORPHA:65, frequent)
- IFT172 (intraflagellar transport 172): Bardet-Biedl syndrome 20 (OMIM:619471, 1/1)
- PRPS1: phosphoribosylpyrophosphate synthetase superactivity (OMIM:300661, 1/1)
- NSD1: Sotos syndrome (ORPHA:821, very rare); Sotos syndrome (OMIM:117550, 11/11)
- USP9X: X-linked female restricted facial dysmorphism-short stature-choanal atresia-intellectual disability (ORPHA:480880, occasional); intellectual developmental disorder, X-linked 99, syndromic, female-restricted (OMIM:300968)
- SETBP1: intellectual developmental disorder, autosomal dominant 29 (OMIM:616078, 9/29)
- MAGEL2: Prader-Willi syndrome (OMIM:176270)
- MSX2: craniosynostosis 2 (OMIM:604757, occasional)
- RS1: X-linked retinoschisis (OMIM:312700)
- CCDC47: trichohepatoneurodevelopmental syndrome (OMIM:618268, 2/3)
- LMBRD2: developmental delay with variable neurologic and brain abnormalities (OMIM:619694, 1/10)
- ACBD6: neurodevelopmental disorder with progressive movement abnormalities (OMIM:620785, 1/45)
- PHIP: PHIP-related behavioral problems-intellectual disability-obesity-dysmorphic features syndrome (ORPHA:589905, frequent); PHIP-related behavioral problems-intellectual disability-obesity-dysmorphic features syndrome (OMIM:617991)
- CHMP1A: pontocerebellar hypoplasia type 8 (OMIM:614961, 1/6)
- DYRK1A (dual specificity tyrosine phosphorylation regulated kinase 1A): Intellectual disability syndrome due to a DYRK1A point mutation (ORPHA:464311, occasional); DYRK1A-related intellectual disability syndrome due to 21q22.13q22.2 microdeletion (ORPHA:268261, occasional)
- NOG: brachydactyly type B2 (OMIM:611377, occasional); Stapes Ankylosis with Broad Thumbs and Toes (OMIM:184460, very frequent); multiple synostoses syndrome 1 (OMIM:186500, 4/5)
- PIGW: Hyperphosphatasia-intellectual disability syndrome (ORPHA:247262, occasional)
- TCEAL1: neurodevelopmental disorder with gait disturbance, dysmorphic facies, and behavioral abnormalities, X-linked (OMIM:301094, 1/7)
- KIAA0753: Joubert syndrome 38 (OMIM:619476, 1/2)
- RNU4-2: neurodevelopmental disorder with hypotonia, brain anomalies, distinctive facies, and absent language (OMIM:620851, 3/11)
- SHOC2: Noonan syndrome-like disorder with loose anagen hair 1 (OMIM:607721, 4/25)
- THAP11: Methylmalonic Aciduria and Homocystinuria, cblL Type (OMIM:620940, 1/1)
- APC2: Sotos syndrome (ORPHA:821, very rare)
- BEST1: autosomal recessive bestrophinopathy (OMIM:611809)
- LTBP3: Geleophysic dysplasia (ORPHA:2623, occasional)
- ZNF148: global developmental delay, absent or hypoplastic corpus callosum, and dysmorphic facies (OMIM:617260, 1/4)
- IMPDH1 (inosine monophosphate dehydrogenase 1): Leber congenital amaurosis (ORPHA:65, frequent)
- IFT140: Leber congenital amaurosis (ORPHA:65, frequent); Cranioectodermal dysplasia 5 (OMIM:621180, 2/2)
- MKRN3 (makorin ring finger protein 3): Prader-Willi syndrome (OMIM:176270)
- SYT1: Infantile hypotonia-oculomotor anomalies-hyperkinetic movements-developmental delay syndrome (ORPHA:522077, occasional)
- PIGL: Hyperphosphatasia-intellectual disability syndrome (ORPHA:247262, occasional)
- YME1L1: optic atrophy 11 (OMIM:617302, 1/4)
- KIFBP: Goldberg-Shprintzen syndrome (OMIM:609460, 2/5)
- GNB2: neurodevelopmental disorder with hypotonia and dysmorphic facies (OMIM:619503, 1/12)
- BCL11B: intellectual developmental disorder with speech delay, dysmorphic facies, and t-cell abnormalities (OMIM:618092, 2/12)
- KANSL1: Koolen-de Vries syndrome (OMIM:610443, 8/22)
- WDR19: cranioectodermal dysplasia 4 (OMIM:614378, 2/2)
- FAM111A: autosomal dominant Kenny-Caffey syndrome (OMIM:127000, 3/5); Autosomal dominant Kenny-Caffey syndrome (ORPHA:93325, frequent)
- PUF60: Intellectual disability-cardiac anomalies-short stature-joint laxity syndrome (ORPHA:508498, occasional)
- CHD3: Snijders Blok-Campeau syndrome (OMIM:618205, 11/29)
- SOBP: impaired intellectual development, anterior maxillary protrusion, and strabismus (OMIM:613671, 1/7)
- FEM1B: neurodevelopmental disorder with behavioral, ear, and skeletal abnormalities (OMIM:621263, 1/5)
- MED12 (mediator complex subunit 12): blepharophimosis - intellectual disability syndrome, MKB type (OMIM:300895, 2/5)
- PIGV: Hyperphosphatasia-intellectual disability syndrome (ORPHA:247262, occasional)
- HUWE1: intellectual developmental disorder, X-linked, syndromic, Turner type (OMIM:309590, 7/21)
- GNAT2: Achromatopsia (ORPHA:49382, frequent)
- WDR35 (WD repeat domain 35): cranioectodermal dysplasia 2 (OMIM:613610, 1/2)
- RNU5B-1: neurodevelopmental disorder with seizures and joint laxity (OMIM:621302, 3/7)
- MARK2: autosomal dominant intellectual developmental disorder 76 (OMIM:621285, 1/28)

Genes in whose patients this phenotype was looked for and not seen (3):
- CLDN16 (claudin 16): renal hypomagnesemia 3 (OMIM:248250, 0/5)
- PAN2 : developmental delay with variable cardiac and renal congenital anomalies and dysmorphic facies (OMIM:621384, 0/4)
- PPFIA3 (PPFI scaffold protein A3): PPFIA3-related neurodevelopmental disorder (OMIM:621122, 0/4)

Further genes annotated to more specific terms (54):
CSTA SKI RFC2 MED25 BUD23 NCF1 DNAJC30 LUZP1 SOX2 UBE4B GTF2IRD2 ELN AHR RMRP GTF2IRD1 MFRP PRKCZ PRDM16 METTL27 STX1A SIX6 CLIP2 CASZ1 SPEN PAN2
GABRD HSPG2 OGT TGM5 FGF3 SLC6A6 VPS37D EIF4H TBL2 PRSS56 PDPN GTF2I FZD5 FKBP6 TOMM7 LRMDA CNNM4 IFT122 ARV1 MMP23B LIMK1 KCNAB2 TMEM270 IFT43 BAZ1B
GJA1 RAX RERE ALDH1A3

Identifier: HP:0000540
Synonyms: Farsightedness; Hyperopia; Long-sightedness
Parent terms: is a Abnormality of refraction
Child terms with annotated genes: High hypermetropia (73); Mild hypermetropia (1); Moderate hypermetropia (4)
